pyrophosphatase activity
Mus musculus, Gene Ontology annotations

Catalysis of the hydrolysis of a pyrophosphate bond (diphosphate bond) between two phosphate groups.

Identifier: GO:0016462
Parent terms: is a hydrolase activity, acting on acid anhydrides, in phosphorus-containing anhydrides
Child terms with annotated genes: endopolyphosphatase activity (1); diacylglycerol diphosphate phosphatase activity (3); acylphosphatase activity (2); apyrase activity (4); exopolyphosphatase activity (1); inorganic diphosphate phosphatase activity (4); dinucleotide phosphatase activity (9); diphosphoinositol-polyphosphate diphosphatase activity (4); UDP-sugar diphosphatase activity (2); bis(5'-nucleosyl)-tetraphosphatase activity (3); guanosine-5'-triphosphate,3'-diphosphate diphosphatase activity (1); coenzyme A diphosphatase activity (6); nucleoside diphosphate phosphatase activity (21); ribonucleoside triphosphate phosphatase activity (740); ADP-sugar pyrophosphatase activity (2); DNA 5'-adenosine monophosphate hydrolase activity (1); mRNA 5'-diphosphatase activity (1); bis(5'-adenosyl)-hexaphosphatase activity (2); bis(5'-adenosyl)-pentaphosphatase activity (1); nucleoside triphosphate diphosphatase activity (9); adenosine-tetraphosphatase activity (1); ADP-ribose diphosphatase activity (5); bis(5'-adenosyl)-triphosphatase activity (3); CDP-glycerol diphosphatase activity (1); thiamine triphosphate phosphatase activity (1); inorganic triphosphate phosphatase activity (2); GDP-mannose hydrolase activity (1); isoprenoid diphosphate phosphatase activity (4); RNA NAD-cap (NMN-forming) hydrolase activity (2); DNA-3'-diphospho-5'-guanosine diphosphatase activity (1); mRNA 5'-triphosphate monophosphatase activity (1); 5'-(N(7)-methyl 5'-triphosphoguanosine)-[mRNA] diphosphatase activity (2); 5'-(N(7)-methylguanosine 5'-triphospho)-[mRNA] hydrolase activity (7)
Aspect: molecular function
Further genes annotated only to more specific terms: 789
Evidence codes: IDA direct assay; IEA electronic annotation; IMP mutant phenotype; ISO sequence orthology; NAS non-traceable author statement

Genes annotated directly (5):
- Ppa1 (pyrophosphatase (inorganic) 1): enables, IDA PMID:1914521
- Alpl (alkaline phosphatase, liver/bone/kidney): enables, IMP (occurs in bone) PMID:19874193; IDA PMID:29174347; ISO; IEA
- Dctpp1 (dCTP pyrophosphatase 1): enables, IDA PMID:17320107
- Enpp1 (ectonucleotide pyrophosphatase/phosphodiesterase 1): enables, IDA (part of coenzyme A catabolic process; has input 3'-dephospho-CoA(2-); has output D-pantetheine 4'-phosphate(2-)) PMID:7678057
- Phospho1 (phosphatase, orphan 1): enables, ISO; IEA

Genes annotated directly: enables, IEA (7):
Nudt11 Prune2 Nudt3 Prune1 Nudt10 Nudt13 Nudt4

Complexes and other annotated entities (1):
- Dcps decapping scavenger complex: enables, NAS PMID:15068804
